Gene set: membrane-bounded organelle (part 2 of 4)
Species: Homo sapiens
Database: Harmonizome dataset LOCATE Predicted Protein Localization Annotations
Description: Organized structure of distinctive morphology and function, bounded by a single or double lipid bilayer membrane. Includes the nucleus, mitochondria, plastids, vacuoles, and vesicles. Excludes the plasma membrane. (Gene Ontology, GO_0043227)
Link: http://locate.imb.uq.edu.au/searchpages/HumanGO:0043227.shtml
Set type: cellular component
Association: protein-cellular component associations by sequence similarity to localization sequences
Measurement: association by computational motif search

Genes, continued:
B3GALNT1, PROB1, ANKS1B, ELK4, MIIP, DHRS4L2, RNF150, GABRR3, AIG1, ACSS2, CAPN13, DOCK7, SNX6, FAM227A, AQP10, ABT1, DIAPH1, PRB1, MCTP2, LINC01551, RASAL1, GPM6A, PIK3IP1, PPP1R1A, PLAGL2,
DACH2, AMN, NUDT11, GSTM3, DDAH2, SPOUT1, RPL29P33, SCN2B, SH3BGRL, C2orf68, RPS16, SNRPB2, SETDB1, IGBP1, OTULIN, FBXW4, ACAA1, DEPDC1, AGAP1, RSPH4A, ARRB2, IRX1, BDNF, APOBEC3H, SACK1A,
GLOD4, ATXN7L2, CYP3A5, CYLC1, LDLRAP1, RMDN3, PTGES3P1, CIAO1, NIPSNAP2, CIAO3, GIMAP1, NYAP1, CD248, LOC642361, LOC402175, SLC1A6, GNAT3, LRRC31, ADCY1, DSN1, RPL10P8, COX17, OLIG2, FRA10AC1, LHX1,
SOFU1, RGS19, ATP9B, RBM48, ESPNL, PARD3, ARIH2OS, NREP, DLST, DPH5, SETD5, CDH6, SPEN, MED28, LOC150776, CRYAB, GDPGP1, IRF5, ETV2, CDK10, SH3BP4, COL4A2, ARHGAP25, LOC646652, DLX5,
HPGD, CST9, NDST4, INSM1, ATP6AP2, SCYL3, ESPN, CD160, AGO2, HNRNPA1P8, SLC60A1, RPL35P1, MYO15B, IER3, SNF8, GPAM, PTBP3, CYP2C19, BTNL8, OTUD3, PNPLA8, CDHR1, GFRA3, SIX5, RNF44,
HMGA2, PCBD1, PDCD11, ARL6IP4, CENPM, MYBPH, CDC42BPA, SERPINB13, CCDC60, RPS26P28, MSLN, RNF135, NRIP1, CSDE1, FCRL5, RASD2, MYCNOS, BTD, DDIT4, VPS50, ACOD1, RAB5IF, MED20, RBBP8, RPL18AP6,
DLC1, NUP62, EXOC4, TENT5B, KIAA1549, NPIPA1, GATA5, FAM180A, CCT8L1P, MSH6, PPM1L, PRDM10, LRRC75A, DEPDC4, PFDN2, KYAT1, FOXK1, ACOX1, ATG7, DDO, FAAH2, GBP3, SH2D2A, LRRC40, MAST1,
DIPK2B, ETV5, RHOD, ABCC2, HAUS6, POLR2M, GOLGA7, JHY, TAMALIN, SPEF2, DELEC1, PITPNM3, NELFCD, ABHD14A, MRPL11, HBG2, PWP2, EMC4, BEST1, GNG12, LOC643486, DBF4, CSPG5, GPIHBP1, LCLAT1,
DDX12P, SLC29A4P1, CSGALNACT1, JAML, PHYH, COX8A, KIAA0319, ARF1P1, TMT1A, PALD1, KIAA1143, RAX, CKAP5, DNAJC9, L3MBTL1, KDM4A, DPP6, HNRNPA1P60, CKAP2L, GGN, MCRIP2, RNF130, MPHOSPH6, C16orf78, MYNN,
ACOXL, DDX3X, DGUOK, SERPINB9, RNF207, IPO5, LINC03033, LAMA1, EPRS1, HMGN2, CCSER2, CCDC9B, NBPF4, DYNC1I2, LOC283914, LINC00472, GAB1, GAS6, RGPD3, ECE2, GLB1L, ORC4, MZT1, SMAD5, FHIP2B,
GPRASP2, SLITRK4, EHHADH, NHP2, RALGAPA1, SMARCC1, PER1, SP140L, ELAC1, RPAIN, EIF4EBP2, PCIF1, CERS6, LGALS12, RMDN1, DENND1C, FBN3, SLC39A3, SPCS2P4, CREB1, SLIT3, MTSS2, GPRC5C, SEPTIN8, POTEI,
ARIH2, MARK2, LOC644656, AP3D1, PPT1, LINC00898, RSL1D1, CRNDE, RNF167, LOC151174, MYH14, FOXA1, PTPRT, AUNIP, CD200R1L, GLS, DCLRE1C, CCDC28A, GREB1, EIF4A1, AFM, PRPF3, CTNNAL1, SHD, FEM1C,
MTDH, DHDDS, CENPP, DOCK10, AFAP1L1, SLC9C1, COQ8B, DDA1, AR, DMRTC1, C17orf107, MPC2, SOX21, INTS7, FARS2, CPLX2, NCSTN, PLEKHG6, SPAG8, PCP4, RBPMS2, CWC25, FBXL21P, C10orf88, MSC,
GEMIN4, CGGBP1, NRARP, CYP2U1, SMC5, NRAP, GALNT15, IL21, MICALL1, ICMT, EIF3L, LOC653160, CXXC1, LPCAT4, BTBD18, H2BC10, ATP2C1, SPAG4, KIR2DL1, MROH6, CYP4A11, LOC439994, RRP12, DUSP9, PDXP,
FTHL18P, PRODH2, PYY3, RHBDL2, NLRP6, OTUD7B, DDX42, NUDT5, HNRNPA1L3, SOX30, RPL41, HEXA, RAB3GAP2, PAEP, BBS1, CASQ2, HIP1R, AICDA, BRD3, HMGB1P1, RPTN, DDX43, ACOT9, RPS26P10, SPATA31E3P,
MRPS14, GCM2, BNIP1, CHCHD10, COPB1, FANCC, FCGR3B, PDE4A, CNOT2, ARLN, ALLC, SPANXA2-OT1, FLJ20712, PC, CD58, LOC284577, DEFB124, PCYT1B, LAS1L, DHRS3, NPHP3, KHDRBS2, ABAT, NKAIN1, FANCL,
NFATC2IP, RPL23AP42, SMC4, PRAMEF22, NEUROG1, BLTP2, PIGP, SEC23B, DNAJC8, GPC6, MRPL17, CCDC54, PKP3, MXRA7, MRPL44, GRAMD2B, POLR1D, CREBRF, CCDC144A, SMARCE1, PMF1, GMPPB, MAP6, SNX29, RNF103,
DEPP1, ADI1, SPATA31A1, PLCB1, COPS6, MAN2B1, NKX1-1, KRABD3, NPHP1, HACL2, LINC00315, MAP3K10, POLR3A, RPS20, MAP2, MN1, SHOX2, LOC643496, SERTAD4, HSDL1, GABARAPL3, LOC399715, LOC100653049, SLC8A1, DYNLT1,
DDX39B, GALNT16, PHKB, CHAF1A, DECR2, NUPR1, RRS1, BOD1, MIS12, ASPG, HSFX2, BEST4, ENTPD8, RNF123, GTF3C4, KRT14, FGL1, CD84, SLC22A23, EPHX4, PATL2, FAM86FP, LMX1A, C9orf85, FAM110D,
SORT1, KRAS, PHLDB2, LGALS9, SPATA17, LINC02899, PCDH20, B4GALT4, ENTPD7, CMTR2, SHROOM2, RFPL1, CARMIL3, SHROOM1, PPFIA4, PSMA3, PLBD2, LZTS2, BMP2K, NOX4, BCL9L, EXOSC10, BRME1, MAP3K13, PMEPA1,
RPL36P5, MOCS2, PEX11A, ALKBH1, LINC01260, GSR, DHX32, CHTF18, CSAG2, LINC00900, PUS1, ALX1, ATPAF2, SPATA31E2P, PIAS3, LOC442064, SMYD2, ANKRD20A8P, MAP3K7CL, ATXN2, HIRA, FIRRE, KLHDC7B, EEF1A1P11, GATD1,
CACNA2D2, MKRN2, CDKN2A, CDC6, ABLIM2, CKMT1A, MYRIP, LHX9, MDC1, CHD1, CCDC198, LGI2, EEF2KMT, NXN, HSPD1, POU1F1, CENPN, AFG2B, CDK20, SLC8A3, CIDEA, CFAP61, SHISA4, BAK1, CHCHD2P6,
CMTM4, ACP2, MYORG, LOC139542, CLPB, MRPL3, CNKSR2, MICOS13, DCHS2, DGKZ, CTU2, FAM174B, DNAJB14, GIT1, PHC1P1, SH2D5, RANBP2, RPL12, CTBP2, EML5, CES1P1, KRT6C, CNOT1, OTUB1, CETP,
C14orf132, CBX3P2, GLIPR1L2, ANKRD62, NME6, PPP1R13L, ATP5MF, HDGFL2, SMAD7, ACTR3BP3, GINS2, GZMB, SERAC1, RBMY1A1, OBSL1, FMN1, SLITRK3, CREB5, CCM2L, KMT5A, FKBP10, NOS1, NOS3, LOC646719, RHOA,
TRMO, JUN, LNP1, POF1B, RSL24D1, JAM2, RBMY1HP, HIVEP1, ANKRD33B, ACOT4, CYP11B1, CFAP74, RDH8, NUTM2F, SLX9P1, PIR, PDIA6, FOXA3, CCND3, CHMP1B, LTAP1, RNF146, ASB9, MARCKSL1, HACD3,
PID1, LINC02817, MZT2A, LIFR, FOXI3, EEF1A1P5, EXOSC4, CCDC162P, MROH5, NAGK, CPT1C, EXOC8, A4GALT, CYB5A, GFM1, FAM209A, L3MBTL4, IL1R2, PHF1, LOC644357, DLGAP1, AKIRIN1, PIGA, CIART, AFDN,
CBY1, CDH23, ABHD17AP3, RAB44, COX6C, DMC1, MIXL1, RAB7A, NLRP12, CCDC85C, PSEN2, KLK6, GRIFIN, DNAJC11, MAMLD1, KIFAP3, PLK4, EML4, FOXE1, NPM1P32, MAP10, LSM14A, RAD18, DMGDH, FAM182A,
PHLDB3, MSI1, PHLDA3, FAM220A, RAD17, ETFDH, PRLH, PABPC1L2B, HECTD1, FGD4, PLEKHG4B, HMGN1P21, DNAJC16, KIF21A, AKR1B10P2, FOSL2, RSPRY1, LOC653155, SCAND1, REG4, MTX3, PLEKHA1, OSBPL2, LOC646484, PKN2,
SEMA6A, MARCKS, ELOF1, CLU, RPL27AP6, BRSK2, BICRAL, GLG1, LOC388572, MED29, NOC3L, HDHD5, PLEKHN1, ATP1A2, AAK1, LINC01144, PDCD6, RNF212, GATA2, LOC340113, ARID1B, HMCES, ITGB3, IFIT1, ENPP6,
GRIA3, IPO4, HP1BP3, SMG5, LOC730668, SPANXN1, BRWD3, COL19A1, ANKHD1, GDI2, HSD17B10, DOK7, SF3B4, LOC649201, DPEP2, LOC283710, ASPN, PTGR2, LOC441052, FH, SH3KBP1, SLC35E1, SLX4, SCO1, CIMAP1C,
KRT5, LINC01019, MESP2, MNX1, PFKM, LINC00907, DCK, MYOCD, ATP8B3, CST11, IL2RB, ANAPC1, GALNT18, PIGS, SHFL, RPL39L, NENF, ILKAP, NUDT22, IKZF3, ERGIC1, HDAC9, GGACT, ALG1L6P, QPRT,
GASK1B, CEP57, ATF4, MTCL1, COL3A1, MAP2K5, BTNL2, GHDC, ZSWIM9, ASMT, SLITRK6, NUP50, LYPD3, FUT7, APOA1, CEP97, CLCF1, MUSTN1, MYG1, PTGER4P2-CDK2AP2P2, GPC2, MPZL1, PSTK, AACS, BMI1,
SORBS3, MRTO4, RNFT2, MUTYH, PDHB, KCNH8, JMJD8, CCDC17, RCC2, MPP1, ALOX15B, LOC648999, ECSIT, LSR, HMGXB3, LOC51145, C2orf78, SLC25A13, KRT27, AP1G2, GEMIN2, MRPL53, ARHGEF17, RGS3, POTEC,
MTHFR, FUBP3, AIRE, ATG2A, C8orf58, PIGG, GPT2, APOB, CATSPERT, LCN1P1, FAM162A, GPRIN3, IL13RA1, RPL32P3, SIRT5, SLC9A6, NBR2, LRRC56, MAGED4, NFIB, FAM170A, ITPR3, KIF3C, NFATC1, GEMIN7,
RPAP2, KCNE5, LOC728877, GPR35, IRS2, ALDOA, DMXL2, CTSO, C1orf185, COPZ2, LOC649935, C6orf15, ATOH8, MRPL36, MRS2, PURA, HMGCR, DIPK2A, EXD3, GSX2, MPHOSPH10, PTPN13, H2AB2, ESF1, PVRIG,
EZHIP, CBY3, SAXO2, APLP1, LOC643201, RBM26, ITCH, SCRN1, IL17RB, LDLRAD4, NPNT, ALOX12, CLK4, GSTA3, EDEM2, RBMS2, PHLPP1, POU3F2, PCID2, RABL6, FN3KRP, ADAM9, GBP6, ERCC6L2-AS1, NPM1P28,
PODN, ABL1, LRRC26, PABPC5, ACSL4, CTTNBP2NL, PAQR8, ID2B, SLC12A2, LPCAT2, CNOT10, PURB, MFAP3L, GLB1L2, MCOLN1, ISY1-RAB43, GTPBP8, CHMP2A, RPS10P29, BBC3, AKAP10, RAD51AP1, FAM181B, PPP1R27, RPL39,
SCOC, CLSTN1, RNF214, SH3BGR, ALG9, ARB2A, ATRIP, MIR3667HG, ANKMY2, ABCC5, MESD, SACS, GLYR1, PTOV1, PSPHP1, RPSAP12, AP3B1, NECAP2, LMBRD2, DNAJB2, LOC643770, ADAMTS7, CEP89, SMARCD2, NUAK2,
CREG1, LMBR1, LOC647654, MAT1A, MARCHF10, EPN3, BCO2, CREB3L2, COG4, NAB2, MRE11, LUZP4, DLGAP4, PABPC1P13, CTDP1, MACF1, ECHDC3, LGR6, PPIAP19, SNAPC4, ACOT6, RNPS1, NAALADL2, DENND2C, ABCD3,
ATMIN, ENO4, ANAPC15, C11orf97, SFI1, RPH3AL, EEA1, CCDC88A, PTPRS, CENPV, C9orf72, NEDD9, MYO9B, PEX11B, KEAP1, PDK3, H2BC11, MISO1, ZFTA, HSPBAP1, ASPSCR1, BNIPL, C3orf80, SNAI2, RPS3AP5,
SNX3, NLGN2, HSD17B7P2, GLB1, PAPOLA, PCP4L1, CAPZA3, SEC24D, CBLC, GRAMD2A, AASS, ALS2, KLHL17, NANOGNB, SPDYE1, DPPA2, MUC5B, RMI2, HCG22, SAR1AP1, ADCY5, RNF125, SIGMAR1, PHC3, DOK5,
PKMYT1, HRK, PHF12, CCNF, BPY2B, FUS, PLCG1, EGR4, LOC339529, NDUFA6, ID1, MB21D2, SLC41A2, CACNA1D, KRT1, SPATS2, LAT, SCAND2P, CUTA, PRMT1, GGPS1, RASAL3, CDC42EP2, GDAP1L1, GOLGA8N,
DCAF12L1, BTAF1, RGMA, LRRC10B, PCNT, FAM201A, ANK2, GAD1, CCNYL3, MXD4, LEMD3, APOA4, MIER3, SEMA4A, SLITRK5, EVA1A, CTSH, PARD6G, FANCA, RAB7B, CD8B, CLRN2, GLI4, CACNA1B, PSMB3,
G3BP1, CASKIN2, HSD17B4, RABGGTB, CCDC40, MRPS26, SPATA31D5P, PAX9, FCER2, C19orf44, SLC2A1, EEF1DP5, IFT43, GSN, FAM228A, HOXA7, RP1, MPV17, ASXL2, PTCD1, HMMR, MSRB2, SMIM10, PROSER2, GART,
ARMCX1, MOV10L1, SIRT6, BBX, PRORP, PAPLN, PRAMEF26, HLA-DRB3, CNTNAP1, PHF20, FER1L5, IGSF21, RHEX, NHERF1, SMCHD1, LTB, PCDHGA12, MRAP, CAAP1, PLXDC2, NFIA, EP400P1, CETN1, MYC, IL10RA,
SPDL1, SIRT4, ADPRS, RAD21, CXXC5, GCFC2, RPL27P8, IARS2, HLA-DOB, SIPA1L3, SPATA20, MCM8, BID, CHST11, RTKN2, OAZ1, CSTPP1, NBEAL1, SOCS7, PNPO, KIFC2, RRAD, AADACL3, DKFZP434E1119, CD300LF,
GXYLT1P2, C2, MAPK3, SDHAF4, PGBD5, GET3, INCENP, FOCAD, CSRNP1, NDE1, LRRC8E, ERBIN, NUP98, DNAJC21, OTOG, GABRQ, TNFRSF10A-DT, FRMPD3, PYGL, FLYWCH1, MBTPS2, BCKDK, ALG6, CHIC1, NCOA1,
PGRMC2, DNAJC7, BLID, PPP1R3A, MAMSTR, RORA, ANO4, NAA11, SMIM24, SIMC1, CLPSL2, PREPL, EFHD1, SHQ1, PCDH19, MRPL28, HCFC1, CLPP, IGKV1OR10-1, ADAMTS13, CDK11B, SPATA8, NEK4, EVX1, CLEC16A,
CHST9, PIWIL4, IFNLR1, SGIP1, ARFGAP2, REC8, HNRNPA1, RNFT1, HEATR4, PRDM11, BAIAP2L2, RBMY1GP, LOC442382, PRR5L, PRMT9, HOXD11, SEMA6D, EEF1B2P5, FBXL7, C1orf54, PPP4R4, DNAJC2, NDUFA2, IDH3A, DCAF17,
MOG, CAPRIN2, NME3, FAF2, DCBLD2, PIGX, DIPK1B, NPAS2, ITIH6, APMAP, LRIF1, LINC00200, SNHG32, LARP4B, PCDH11X, SMARCD1, POLG, IRF2BP1, PLCD1, DHRS7B, HUWE1, LARS2, NABP1, DHX15, GRAMD1A,
RASAL2, PFKP, PLK3, KIT, FAM107B, EEF1E1, LOC642648, CAMK2N2, CCNJL, MUS81, ERO1B, AKIP1, NALF1, PCSK1, LBX2, MYLK2, NCKAP5, C10orf67, PITPNM1, GRAP, ERO1A, PRR7, COA8, DTNB, MCTP1,
HNRNPKP4, NDUFB5, NUAK1, PCSK6, HACD1, DPM3, PPT2, PKIB, NOA1, PRDM5, FOXO3, KCNT1, C11orf52, CHPF, NPHP4, NDUFS1, NSFL1C, RFLNB, HSD3B1, OVCH1, CNTN2, AMHR2, FBXO33, NECAB3, ANXA4,
AATF, NAT1, ATF7IP2, COX4I1P1, DLEU2L, RWDD2A, PLCH2, BMAL2, BTN3A1, BSPRY, LDHAP3, ARRDC5, ANKRD53, SMIM21, GIMAP6, SOS1, GAREM1, HDGFL3, DHRS13, NRL, PLEKHA3, PRXL2C, PRSS53, RAB35, HNRNPK,
MAT2B, SMPDL3A, SALL4P7, P3H4, SHF, CAND1, AGBL4, BCLAF1, CDK5R2, C10orf71, RPS26P2, SLC25A40, CEMIP, HNRNPA1P12, C8orf48, PLCE1, PROCR, RLIG1, SPATA3, CHD2, PARP10, LINC00922, CRYBG3, MGAT1, PLCZ1,
FCGR2C, ARL6IP1, ADIG, SNRPE, NOC4L, GRPEL1, KLHL33, KIF16B, DNAAF5, FAT3, GSTM2, DPF2, GCG, ATL3, GRAMD4, DNAJC15, PEG10, SASS6, FUNDC2, CENPQ, GPC1, SLC27A4, MED12L, FRMD6, MYH6,
AKAP14, KATNIP, PSMA8, INO80D, AVIL, PRKACB, ELP2, RSRC1, SHANK2-AS3, RABEP2, B4GALT2, BTF3, ATAT1, CHAMP1, PPP2R2B, FRS2, RAB28, DCUN1D3, RPS16P5, AP1G1, SOX2, BNIP3, NOP56, RBBP9, ARSG,
RBPJ, EIF4G2, MIR924HG, CHMP1A, NCOA3, BTBD10, RPL23AP2, SGCB, KLF9, PPP1R9A, RNF183, LINC00664, ADAM12, LOC388210, RNF138, NBEAL2, PDZD11, COL18A1, ERN1, LPA, FBXL18, GAPVD1, CAPN3, MON1B, KCNQ5,
GATA6, MANF, ENTPD3, PRR5-ARHGAP8, CX3CR1, FLJ32154, MUC4, MRPL50, LOC93463, DCLK2, ID3, DCN, BROX, FAM90A5, DDIAS, SLC39A4, NPAP1, EDA, ECH1, METTL15, CD6, CCDC186, MGAT2, ACTB, MYF5,
LINC01560, MYH9, GHITM, ITIH4, ECM1, RCN1, DAOA, C4orf46, FHIP2A, GLDC, CRIP3, MIDN, POGLUT2, CUEDC2, KIF19, LMO4, HOXA13, CCDC167, RPL18P4, MMP16, ADCY2, CSPP1, FAT1, ERBB2, PRODH,
HVCN1, GLB1L3, DGKD, CDK15, AGAP2, RPS2P20, CEP68, DGAT2L7P, PHF21A, FEN1P1, C1orf226, SKOR1, SLC67A1-AS, MRPS16, RASSF2, CHCHD2P10, IL22RA2, COIL, SDK2, NIPA1, MBLAC1, CFAP276, NIPAL3, OTP, NIBAN3,
TEX56P, FLJ32790, LPP, ALPK2, CYP4F2, SPATA2L, MARCHF7, LOC145837, LOC642502, SH3BP5L, EXOC7, SF3B2, ARHGAP32, APCDD1, RASSF4, HARS2, EPS8L1, MNX1-AS1, RPS26P11, CHD9, LOC645937, MADCAM1, LOC649133, COL6A4P1, PDLIM2,
PSKH1, ABCA13, OSBPL11, FAM153B, ATP5IF1, LOC102724488, GYPB, IFI16, IGFLR1, DUSP3, RPS15AP17, RBM33, KANK4, SARM1, FLJ45872, INSC, AGXT2, DUSP1, ERN2, RPL23AP64, RGS11, AVPI1, GNAT1, HOXA3, RRP9,
PPP1R12C, RPS6KC1, KIF6, FDX1, NID2, PLRG1, ALYREF, PLPPR5, BEND4, ARHGAP17, RPL18AP16, LOC643339, LOC645645, NANP, ERP27, F5, CIPC, ACP5, HECTD2, PSMA6, REV3L, CDHR3, IARS2P1, CEP57L1, NKX2-4,
MAGEB6, PAXX, C1orf141, GLMP, JPT2, FAM20B, PTPN18, MED9, POM121L2, PRIM2, NRP1, CAPNS1, FBXW2, ARV1, SLC10A7, RXFP2, PEX13, PRDM16, GOSR1, KIAA1549L, BEX4, LINC00607, CD1D, COX8C, HSBP1,
DAZ2, CHST12, CDC123, LOC644852, BBS5, HPS5, RGS13, LOC653303, R3HDM1, NPM3, S100A16, CCDC7, BMS1, FAM90A20, MBD6, AMER1, KCTD5, CXorf66, PMS2P3, RPL37AP8, RHPN1, KLRF1, LARGE2, BLVRB, DET1,
MOSPD3, AMIGO2, CDH10, CHAC1, COL6A6, CRIP2, P3H1, LOC442427, FAM90A14, IPO11, PPP1R18, DHRS4, P4HB, ACE, CTSV, PGGT1BP1, MRPL51, SDC3, CYP2R1, S100A2, DNMT3B, LTBP3, LOC151760, KRT23, ITSN1,
MGARP, PPIL4, EMC7, TENT5A, KCTD3, CFAP58, PICALM, OPTC, NSUN3, ADCY10, SNAPC5, DOCK8, FBXO11, RPL13AP22, MYF6, PDPK2P, PAPOLG, TEKTL1, RBMY1B, HSD17B7, TASOR, EMC3, DTX2, ISG20L2, LOC646927,
CDC20, CCDC70, RANBP6, C15orf61, COPS9, RMI1, ISX, AFG3L2, ASB18, EFCAB12, SLC35E2A, FLACC1, LMF2, HLA-B, RTN2, CAVIN3, SLC39A10, NPVF, LOC647481, ESCO2, SPAG9, SLC1A3, KERA, DNTTIP1, HARBI1,
HMGN2P6, MAFF, SDR42E1, LSMEM1, HIP1, MRTFA, CLRN3, B3GNT4, PSMF1, DXO, MCU, RDH11, MEIG1, NUDT21, KRT18P36, SPATA46, PROSER3, PRDM1, KCNK17, NMS, GARIN3, AP1S3, SNAP29, FOXP2, RBL1,
LEMD1, SERPINF2, COL6A2, LRRD1, JMJD7-PLA2G4B, PLD1, MIR1-1HG, HHLA2, LRSAM1, NUDT7, OTOF, DDX60, SIRT2, IL9RP2, LIME1, SLC12A8, CKS1B, SEMA3D, NEK8, SAT2, IGSF1, SHISA3, IFI6, SLC6A10PB, SBNO2,
FAM194C, PHTF2, HIRIP3, MYOC, OGFRP1, RPUSD2, BICC1, C1orf216, KPNA7, FUT9, RDH13, SCLT1, GRIPAP1, PNPLA6, BCORL1, FGD5, SETD1B, SDHD, DBP, INPP5K, KIAA1210, MEOX1, AVEN, PADI2, PKNOX2,
GPRIN1, DAP, AHNAK, EXO1, FSD1, FOXL2, NCLN, PCDHB13, MAFK, HDAC2, H2AC14, PPARG, PCLAF, KDM5A, CIBAR1-DT, IRF2BPL, CHST8, FAM170B, MED6, HHIPL2, RSF1, ADAM15, APTX, LRPAP1, FCGR3A,
EPSTI1, RASA4, ABHD13, LOC401317, SLC71A3P, FAM27E2, SH3D19, SLTM, LINC00971, OPHN1, GINS3, SLIRP, SMTNL1, PCGF6, LOC644277, RLF, CPEB3, PTF1A, PYGB, MBD3L4, GTF3A, ENPP5, HMGN2P46, CARD9, PEPD,
SCRIB, GLUD2, DHX30, COMMD8, KIR2DS2, DLEU7, ALX3, LOC644727, SEMA3B, RPS19BP1, RERGL, ELFN1, SPAG16, RUFY3, PAX7, OXA1L, LOC642669, CFAP45, ACSM6, LLGL2, PTPRJ, BCORP1, OSBPL7, CCNY, FAM78A,
PXMP2, SLC4A8, CLSTN2, BEND2, LRIG2, PIMREG, MCOLN2, KCNQ2, PKM, LINC02872, REXO1L4P, CSTF2, GYPA, POMGNT2, CLPX, LINC02915, ANP32A, SETD6, OPTN, LOC643576, RERE, LOC646862, CA5BP1, DPH2, MOK,
EPS8L3, EIF5A, METTL4, PCSK5, BAG3, RAB11FIP1, RPUSD1, HMGB3P22, CDH3, BCRP2, HNRNPD, IDH3B, LINC00654, PLD5, LRRC42, GBE1, FBXO7, HMG20A, DLG5, CSNK1G3, RPL29P23, GGA1, GLUD1, SPICE1, NOL4L,
CSNK1G1, C22orf42, MUSK, PGBD1, RNASEH2C, GMPPA, ALG1L1P, GGNBP2, FYCO1, RPP38, SHKBP1, PRPH, SFPQ, RBM38, AKR1B1, LAIR2, BDH2, ERC2, ATP10B, FAM167A, RAB2B, REM2, CDCA5, PRKX, SEL1L2,
GALNT1, PASK, MAP1LC3B2, ARL5C, LMNB2, C7orf33, PRCP, RBMXL3, HNRNPH2, PSMD5, LSS, PIGU, GAB4, MKS1, ARSJ, MAF, PRDM16-DT, HNRNPM, ACOT2, PEX19, MYH16, SELENOT, NDST2, ARMC1, NHEJ1,
QTGAL, RPL23AP82, LRRC34, LVRN, NPTN, LHX8, SHLD1, PAGR1, ARID4A, B3GNT5, POLA2, SFXN5, PRAMEF11, MRPS6, SDHAP2, BRPF1, AKR1C4, DEFB114, RPL29P32, CDT1, PRPF40A, NFAT5, ENTPD2, LINC01599, SELENBP1,
MX1, SIRT3, SLC4A4, NAPG, FAM90A9, SCN7A, CFAP144P1, DIS3L, NXPE3, PHF5A, FLJ43681, NUCKS1, RPS18P9, G6PC2, RP9P, ERI1, FAIM, CRY1, LOC729316, OAS1, KTI12, ASAP1-IT1, JRKL, SPACA7, RASA4CP,
PFN1, BRCA1, CLYBL, GOLGA6L22, LINC00308, CRIPT, PDZD2, NAGLU, ARID5A, CD86, SMARCA1, GLT8D1, ASIC4, ARVCF, ARAP2, EXOSC5, SLC7A4, C1orf162, RTN4IP1, ARL5A, MAPK4, IGSF5, ETV7, SPI1, BANK1,
OTUD4, HHEX, LILRA5, CDS2, GNAQ, RPL7P46, MAGIX, IVL, MIEF2, FNDC11, LOC391343, CCNP, NPTXR, DROSHA, PLCXD2, SALL4, DRC11L, CACNA2D1, SIX2, GAD2, ACIN1, CXorf58, LRRC41, EIF2S1, CCNL2,
DHX9, OCIAD1, PLIN5, PRRX2, FDCSP, LIX1, EIF4B, RABGAP1L, SACK1C, HAS1, MYOF, RPL7AP30, GALNT13, FAM231D, RSPO4, EEF1DP1, SLC25A37, ACAT1, IPO13, DNALI1, MTF1, C19orf48P, CHST2, ABCA8, FAM3A,
IFT172, UQCC6, IQCC, NELFA, EYA3, FOXR1, CCDC150, RBSN, LANCL2, CALHM3, POLR1B, RPL4, B3GAT1, PRRT3, SLC17A1, CEP15, SLC37A4, DIP2C-AS1, DRC7, LRRC71, PTGS1, BORCS5, ARHGAP45, HEG1, AP2B1,
SLC35A1, PPM1E, ELAVL1, RAD21-AS1, IRF6, GNPAT, SLAMF9, POU2AF3, GOLGA7B, KLF17, EDDM3B, GCAT, CTNNBL1, LIG4, RIPOR3, GGT4P, SAR1A, DOK2, ADNP, PHACTR1, ARMCX2, PPM1J, AZIN2, CARD10, BBS2,
FAM27B, IDH2, INTS5, INTS6L, LOC642730, POLR2E, APBB2, HLA-DPB1, CCDC24, RCN2, CPE, CLPTM1, EFR3A, CRY2, SPATA2, MAPK15, NPL, MAP6D1, LSM8, LTV1, DCDC2, JRK, ZNG1C, LOC646970, KIR3DS1,
DEF8, FASTKD3, SNORD36C, ETS1, LOC391742, ABCB1, PRKCZ, DMP1, EFCAB6, LILRA6, SGSM1, PLD3, MFSD12, ELL, NEU2, PGA3, SAFB, HOXA4, SEPTIN7P3, LOC643327, MRGBP, NUF2, CDK2AP2, EIF4G1, RFPL2,
IGSF8, FHL3, ABCA7, NT5E, RAB6C, SIGLEC6, RIPK4, ATOSB, RGS10, DNASE1L3, CD180, POU5F1P3, DAPK2, ADCK2, PNPLA7, SERPINE1, ENSA, MYO15A, SNHG5, OPALIN, HLA-DRB5, RYR3, ERICH1, CHST7, AMIGO1,
PRDM2, BCL7C, PGAP2, ACOT13, GPATCH1, ORC2, OGN, ANK1, CPEB4, GK2, NBPF9, MYO18A, DHCR7, PPP2R2D, RANBP9, FREM1, ETFB, MORN1, MDH1B, AHCTF1, ONECUT1, CCDC38, CDKN1C, GPATCH2, PUM3,
KDM3B, CYP11A1, PRAMEF12, RIOK2, MMP28, CDC25A, MYH7, HAND2-AS1, HDHD3, C11orf21, ARFGAP1, LOC102724334, HNRNPA1L2, MAGEB3, PHEX, AHDC1, ERVFRD-1, NRG2, PDE7B, ARAP1, MYH1, RFXAP, CRTAP, DMRTB1, LOC344065,
SLC22A7, METTL26, CLCC1, PBRM1, RBM46, PTPN14, NRDC, FAM131C, ALG11, SIN3B, NPCDR1, LRRC58, LINC01168, KANSL2, SEPTIN9, GPAT2, BCCIP, MRPL24, CXXC4, FXYD2, LOC648987, CERS5, SIRPA, CNBD1, EML6,
KRT42P, PCCB, KCTD15, RBM8A, MATR3, ARL1, SMC2, PDS5A, ANAPC5, LAMA3, POU6F1, FBF1, AGO4, LRFN4, PCSK7, ARMCX5, SETD4, HSPA12B, SEC62, KRT126P, FMNL3, DGCR2, LOC644383, KLHL18, SIGLECL1,
EEF1AKMT1, LOC646626, UTP4, JPH4, GARRE1, SNORC, DZIP1, NFASC, ERC1, GRXCR2, PARS2, C17orf75, FKBP7, SIL1, CHERP, PPP4R1, EGLN3, NSUN5P2, SIRPG, LOC390876, GH1, RFTN1, PTK2, DPY19L3, DPP4,
CTDSP2, SCARB1, NWD2, GUSBP3, AMPD3, RLN3, NAA35, SEC16A, HIF3A, RETREG1, LINC00575, PRR14L, ADAMTS1, NBEA, CNOT3, PTPN20CP, RNASEK, DDI2, RAD9A, GAB2, ATL2, AP4M1, OCIAD2, IRAG2, RAB10,
CFAP107, LMBRD1, RGS8, ITPKB, GP1BA, DEPDC5, NAGPA, HEXIM2, PHIP, PRMT2IP, AP2A1, CARF, SORCS2, OSGIN2, LAMA2, DENND4C, CLMB, PRSS54, RASGRP1, CCT4, CRYBG1, DAZAP1, RPS29P3, SMARCB1, COQ4,
CHCHD2, SGSH, PKD2L2, ABLIM3, DAB2, GTF3C1, SH3TC1, PDZK1IP1, GTF2A1, B4GALT1, LHCGR, POMGNT1, CDC45, ASRGL1, CACNA2D4, SCP2, C5orf63, KDM8, PFKL, PARP12, HCRT, DEK, MNMIP1, ALB, CRAMP1,
HOMER2, RELN, FRMD3, MAJIN, FAM74A4, MCM6, SPATC1, RPP25, IMMT, APH1A, RTL9, FAM223A, DES, CNNM3, LOC645967, RPS15P4, ANP32CP, ARAFP2, RBM24, RPL23AP37, NACA3P, CHRNA2, PPP1R12A, VMA22, BICD2,
RAD23B, ASCL2, RSU1, KIF1A, CTDNEP1, PPM1F, CDIPTOSP, PFDN1, SNRNP25, MMAB, SIRPD, KHDC3L, NIPSNAP3A, FAM90A22, LINC02897, GRIN1, TMEM268, LAG3, MYH11, CCDC71, HSF2, MAGEB1, LRRC61, KLHL29, NECTIN4,
GIGYF2, RPA1, LOC645852, AUP1, METTL2B, CIB1, CFAP119, LINC00960, PI4KAP2, FAM231A, ANXA7, IGDCC3, BCKDHA, RAD9B, FGFRL1, RYR2, IFFO2, HNRNPA1P20, PAQR9, DOCK5, CFAP418, COMMD6, PHC1, IRF9, CPAP,
HNF4A, LRRC63, LCN15, FYB2, MDH1, RNASE13, RIOX2, MTFMT, TWNK, PPP6R1, HIPK4, CDAN1, NKAP, RUNX3, CROCCP3, RAB1B, SLAMF8, LHPP, MRPS18A, GNG2, CHCHD4, HNRNPCL2, ABHD14B, GK3, CCDC85B,
PIK3C2G, CHPF2, EXOC3-AS1, FYB1, POLE3, INTS11, DCDC1, IMPDH1, MYB, SH2D6, MS4A10, ANGPT2, BECN2, EMC1, ATXN1, HMGXB4, GPC4, FRMD4A, CD99, DDX4, KLHDC9, LINC00520, CMYA5, CFAP20DC, RELL1,
AIFM2, HEMK1, EIF4E2, CDC73, HNRNPR, NR1I2, ESR1, ILF2, CCDC146, AKT1S1, KDM4B, SENP6, DAO, MAGEC3, PDCD7, LINC01465, BABAM2, SLC38A10, PARL, LOC728819, RPL27A, LOC400958, HAO2, PRB3, CNKSR3,
EID2, CPSF7, CCND2, EMD, LNX2, ALKBH3, CSF1, C17orf67, RPS15, SMIM5, FNBP1L, QSOX1, PTCD2, CISD1, JOSD1, FCF1, ABRA, PDSS1, RASSF1, RBBP7, H2AB1, CCDC134, LONRF3, PALM, HRC,
MAP3K11, CERCAM, CLEC7A, MCRS1, RPL15P11, C2orf15, ATG4D, CCT6A2P, LOC642204, LHFPL1, FAM90A13, CCDC117, HSF1, ANLN, FASTKD5, LOC401320, SEZ6, ELFN2, DLG2, LMOD2, KAT14, IFITM5, DDX6, LOC727799, RBIS,
ANKS3, DCTN1, FAM90A6P, IFT22, EGFLAM, FLJ46875, GORASP2, RANBP3L, COX4I1, RLIM, C1QTNF3, C18orf32, CDCA7, HOXA10, DNAJC30, SERP1, CNOT9, MANEA, DNMT1, ABCD1, NMRK2, EGLN2, PEX11G, ABCA9, ANAPC7,
BEX2, BLOC1S3, FAM74A3, HHIP, L2HGDH, GPC3, MEFV, CRYGS, FRS3, CHD4, COX10, PDZRN4, C4orf50, KIF13A, CADM2, RARRES2, CAPN2, MIPEP, CTNND2, LINC03042, JAG2, NANOG, RPL23, PI4K2B, EML3,
FAM199X, EVC2, NCAPD3, H3-3A, INTS8, GAGE12G, FBXO27, CSAG1, GPI, GDA, SIGIRR, LINC01011, APC, CFAP144, MSH2, FIGN, BRWD1, PCDHGB1, RNF185, KCNRG, MAPKBP1, OXR1, RASGRF2, GSG1L, RRM2B,
NAIF1, NKD1, TEPSIN, FOXD4L5, RMP64, ELAVL4, L1CAM, PARP9, IFIT2, SPIN1, MEI1, CHMP2B, CEP135, NDUFB9, NUDCD1, FLJ39080, BTBD9, FAM89B, GARIN4, MYO7B, ZC3H11D, FIRRM, CENPI, CCDC142, PLEKHG7,
GPX5, PLEKHA5, SNRNP70, NCOR1P2, NLGN4Y, DRAP1, RETSAT, C11orf58, REN, CCDC158, METTL23, RB1CC1, DTX3L, MAEA, NEFL, MDM2, OSCAR, PTP4A3, RNF41, LAT2, LINC00239, KLF8, ANXA8, ASB17, ABHD18
